myoepithelial
Homo sapiens, Harmonizome dataset GeneRIF Biological Term Annotations

Set type: biological term
Association: gene-biological term associations from literature-supported statements describing functions of genes
Measurement: association by literature curation

Genes (30):
- ERBB2 (erb-b2 receptor tyrosine kinase 2)
- PLAG1 (PLAG1 zinc finger)
- TP53 (tumor protein p53)
- AKT1 (AKT serine/threonine kinase 1)
- BHLHE40 (basic helix-loop-helix family member e40)
- TCEA1 (transcription elongation factor A1)
- KRT5 (keratin 5)
- ACTA2 (actin alpha 2, smooth muscle)
- FGF2 (fibroblast growth factor 2)
- FASLG (Fas ligand)
- EWSR1 (EWS RNA binding protein 1)
- FLT4 (fms related receptor tyrosine kinase 4)
- WT1 (WT1 transcription factor)
- ITGB6 (integrin subunit beta 6)
- CNN1 (calponin 1)
- IL20 (interleukin 20)
- TP63 (tumor protein p63)
- VEGFC (vascular endothelial growth factor C)
- KLK10 (kallikrein related peptidase 10)
- PDPN (podoplanin)
- ZNF444 (zinc finger protein 444)
- VEGFD (vascular endothelial growth factor D)
- FAS (Fas cell surface death receptor)
- CDKN2A (cyclin dependent kinase inhibitor 2A)
- VIM (vimentin)
- ITGAV (integrin subunit alpha V)
- TRPV1 (transient receptor potential cation channel subfamily V member 1)
- TGFB3 (transforming growth factor beta 3)
- SOX10 (SRY-box transcription factor 10)
- MME (membrane metalloendopeptidase)
